Organism: Homo sapiens
Source: Harmonizome
Gene-disease associations curated from genetic association studies

## female pseudohermaphroditism
Hermaphroditism refers to a discrepancy between the morphology of the gonads and that of the external genitalia. In female pseudohermaphroditism, the genotype is female (XX) and the gonads are ovaries, but the external genitalia are virilized. (Human Phenotype Ontology, HP_0010458)
Genes: CYP19A1

## bacteremia; fungemia
disease cluster belonging to disease group infection (Genetic Association Database)
Genes: TNF

## darier's disease
OMIM mapping confirmed by DO. [SN]. (Human Disease Ontology, DOID_2734)
Genes: ATP2A2

## sleep apnea
A sleep disorder characterized by repeated cessation and commencing of breathing that repeatedly disrupts sleep. (Human Disease Ontology, DOID_0050847)
Genes: HP

## macroglobulinemia
Genes: HAS1

## blastic crisis
disease cluster belonging to disease group cancer (Genetic Association Database)
Genes: TP63

## 1,3-butadiene sensitivity
disease cluster belonging to disease group pharmacogenomic (Genetic Association Database)
Genes: EPHX1

## urticaria/angioedema
disease cluster belonging to disease group other (Genetic Association Database)
Genes: HNMT, HRH1, HRH2, MS4A2

## smith-lemli-opitz syndrome
OMIM mapping confirmed by DO. [LS]. (Human Disease Ontology, DOID_14692)
Genes: APOE, DHCR7, DHFR, LDLR

## asthenozoospermia; oligospermia
disease cluster belonging to disease group reproduction (Genetic Association Database)
Genes: FSHR

## radiotherapy sensitivity
disease cluster belonging to disease group unknown (Genetic Association Database)
Genes: APEX1, ERCC2, XRCC1

## sapho syndrome
Genes: LPIN2, NOD2, PSTPIP2

## fexofenadine pharmacokinetics
disease cluster belonging to disease group pharmacogenomic (Genetic Association Database)
Genes: ABCB1

## lumbar disk disease
disease cluster belonging to disease group aging (Genetic Association Database)
Genes: COL9A2

## aspergillosis;
An opportunistic mycosis that involves a spectrum of diseases of humans and animals caused by members of the genus Aspergillus infecting lungs, brain, kidney,heart, bone, eyes, sinuses, skin and gastrointestinal tract. It is a serious illnesses in people with a weakened immune system. (Human Disease Ontology, DOID_13564)
Genes: TLR2, TLR3, TLR4, TLR9

## behavior problems
disease cluster belonging to disease group psych (Genetic Association Database)
Genes: DRD4, HTR2A

## peutz-jegher's syndrome
OMIM mapping confirmed by DO. [SN]. (Human Disease Ontology, DOID_3852)
Genes: STK11

## celiac
Genes: TNF

## suicidal behavior in depressed patients.
disease cluster belonging to disease group psych (Genetic Association Database)
Genes: HTR2A

## down's syndrome
A chromosomal disease that is characterized by flat-looking facial features and weak muscle tone (hypotonia) in infancy and is caused by trisomy of all or a critical portion of chromosome 21 and is associated with intellectual disability. (Human Disease Ontology, DOID_14250)
Genes: GSTM1, GSTP1, GSTT1, MTHFR

## soluble icam-1
disease cluster belonging to disease group hematological (Genetic Association Database)
Genes: ABO, ICAM1

## down syndrome;
A chromosomal disease that is characterized by flat-looking facial features and weak muscle tone (hypotonia) in infancy and is caused by trisomy of all or a critical portion of chromosome 21 and is associated with intellectual disability. (Human Disease Ontology, DOID_14250)
Genes: CBS, CD55, MTHFR, MTR, MTRR, RFC1

## purpura, schoenlein-henoch
Genes: HLA-DRB1

## lipopolysaccharide hyporesponsiveness
disease cluster belonging to disease group other (Genetic Association Database)
Genes: TLR4

## hemoglobinuria, paroxysmal
Genes: HLA-A, HLA-B, HLA-C, HLA-DQB1, HLA-DRB1

## omeprazole pharmacokinetics
disease cluster belonging to disease group pharmacogenomic (Genetic Association Database)
Genes: CYP2C19

## thalassemia, beta
disease cluster belonging to disease group hematological (Genetic Association Database)
Genes: HBB, MTHFR

## thimerosal sensitization
disease cluster belonging to disease group immune (Genetic Association Database)
Genes: GSTM1

## nausea; neoplasms; vomiting
disease cluster belonging to disease group cancer (Genetic Association Database)
Genes: CYP2D6

## igd
Genes: MEFV


Collection: GAD Gene-Disease Associations
